# Peroxisome biogenesis disorders

Organism: Homo sapiens
Source: Harmonizome dataset CTD Gene-Disease Associations
Set type: disease
Association: gene-disease associations by manual literature curation
Measurement: association by literature curation

Genes (11):
PEX26, PEX6, PEX2, PEX3, PEX1, PEX16, PEX14, PEX13, PEX10, PEX19, PEX12

Link: http://ctdbase.org/detail.go?type=disease&acc=MESH:C536664
